DrugBank Drug Targets
Organism: Homo sapiens
Source: Harmonizome
Sets of proteins targeted by drugs by manual literature curation

INSR (Insulin, isophane)
TTR (2-(2,6-DICHLOROPHENYL)-1,3-BENZOXAZOLE-6-CARBOXYLIC ACID)
CHEK1 (N-{5-[4-(4-METHYLPIPERAZIN-1-YL)PHENYL]-1H-PYRROLO[2,3-B]PYRIDIN-3-YL}NICOTINAMIDE; A pyrrolopyridine that has formula C24H24N6O. (Chemical Entities of Biological Interest Ontology, CHEBI_39634))
CMA1 ([(1S)-1-(5-CHLORO-1-BENZOTHIEN-3-YL)-2-(2-NAPHTHYLAMINO)-2-OXOETHYL]PHOSPHONIC ACID)
CYP2C18 (4-METHYL-N-METHYL-N-(2-PHENYL-2H-PYRAZOL-3-YL)BENZENESULFONAMIDE)
PRSS1 (2-(2-Oxo-1,2-Dihydro-Pyridin-3-Yl)-1h-Benzoimidazole-5-Carboxamidine)
IGHG1 ((2-AMINO-3-PHENYL-BICYCLO[2.2.1]HEPT-2-YL)-PHENYL-METHANONE)
SRC (4-[(4-METHYL-1-PIPERAZINYL)METHYL]-N-[3-[[4-(3-PYRIDINYL)-2-PYRIMIDINYL]AMINO]PHENYL]-BENZAMIDE)
PARP1 (5-FLUORO-1-[4-(4-PHENYL-3,6-DIHYDROPYRIDIN-1(2H)-YL)BUTYL]QUINAZOLINE-2,4(1H,3H)-DIONE)
MMP12 (2-[2-(1,3-Dioxo-1,3-Dihydro-2h-Isoindol-2-Yl)Ethyl]-4-(4'-Ethoxy-1,1'-Biphenyl-4-Yl)-4-Oxobutanoic Acid)
IFNAR1, IFNAR2 (Interferon beta-1b)
ESR2, SHBG (5-Alpha-Androstane-3-Beta,17beta-Diol; An androstane-3,17-diol that is 5alpha-androstane substituted by beta-hydroxy groups at positions 3 and 17. It is a metabolite of dihydrotestosterone. (Chemical Entities of Biological Interest Ontology, CHEBI_18329))
LCK (5,6-DIPHENYL-N-(2-PIPERAZIN-1-YLETHYL)FURO[2,3-D]PYRIMIDIN-4-AMINE; A furopyrimidine that has formula C24H25N5O. (Chemical Entities of Biological Interest Ontology, CHEBI_40432))
TUB (L-Alpha-Glycerophospho-D-Myo-Inositol-4,5-Bis-Phosphate)
ADCYAP1 (2,6-Diamino-Hexanoic Acid Amide)
F2 (N-{3-METHYL-5-[2-(PYRIDIN-4-YLAMINO)-ETHOXY]-PHENYL}-BENZENESULFONAMIDE)
CTRB1 (D-1-NAPHTHYL-2-ACETAMIDO-ETHANE BORONIC ACID)
PYGM (Alpha-D-Glucopyranosyl-2-Carboxylic Acid Amide)
PTK2B (4-{[4-{[(1R,2R)-2-(dimethylamino)cyclopentyl]amino}-5-(trifluoromethyl)pyrimidin-2-yl]amino}-N-methylbenzenesulfonamide)
CTH (2-[(3-Hydroxy-2-Methyl-5-Phosphonooxymethyl-Pyridin-4-Ylmethyl)-Imino]-5-Phosphono-Pent-3-Enoic Acid)
CPB1 ((2S)-2-[3-(AMINOMETHYL)PHENYL]-3-[(R)-HYDROXY{(1R)-2-METHYL-1-[(PHENYLSULFONYL)AMINO]PROPYL}PHOSPHORYL]PROPANOIC ACID)
CCNA2 (1-methyl-8-(phenylamino)-4,5-dihydro-1H-pyrazolo[4,3-h]quinazoline-3-carboxylic acid)
GAPDHS (N-1,2,3,4-Tetrahydronaphth-1-Yl-2'-[3,5-Dimethoxybenzamido]-2'-Deoxy-Adenosine)
NOS2 ((3R)-3-[(1,2,3,4-tetrahydroisoquinolin-7-yloxy)methyl]-2,3-dihydrothieno[2,3-f][1,4]oxazepin-5-amine)
ACP1, DUSP23 (4-Nitrophenyl Phosphate; An aryl phosphate resulting from the mono-esterification of phosphoric acid with 4-nitrophenol. (Chemical Entities of Biological Interest Ontology, CHEBI_17440))
FST (D-Myo-Inositol-Hexasulphate)
AMY2B (4-Methylthio-Alpha-D-Mannose)
PLAU (6-[N-(4-Ethyl-1,2,3,4-Tetrahydro-6-Isoquinolinyl)Carbamyl]-2-Naphthalenecarboxamidine)
SLC16A1, SLC16A10, SLC16A3, SLC16A7, SLCO2A1, SLCO2B1 (Lactic Acid)
PPP1CC ((2S,5R,8S,11R,12S,15S,18S,19S,E)-8-ISOBUTYL-18-((5S,6S)-6-METHOXY-3,5-DIMETHYL-7-PHENYLHEPTYL)-1,2,5,12,15,19-HEXAMETHYL-3,6,9,13,16,20,25-HEPTAOXO-1,4,7,10,14,17,21-HEPTAAZACYCLOPENTACOS-21-ENE-11,22-DICARBOXYLIC ACID)
